Organism: Rattus norvegicus
Source: Gene Ontology annotations
Aspect: biological process
Evidence codes: IBA biological aspect of ancestor; ISO sequence orthology; ISS sequence or structural similarity

Genes annotated directly (3):
- Rexo1 (RNA exonuclease 1 homolog): involved in, IBA
- Eri1 (exoribonuclease 1): involved in, ISS; ISO
- Rexo5 (RNA exonuclease 5): involved in, IBA

Further genes annotated to more specific terms (10):
Eri2, Eri3, Exosc1, Exosc10, Exosc2, Exosc3, Exosc8, Exosc9, LOC100359505, Rps21

GO term: rRNA 3'-end processing
Any process involved in forming the mature 3' end of an rRNA molecule.
Identifier: GO:0031125
Synonyms: rRNA 3' end processing
Parent terms: is a rRNA processing; is a RNA 3'-end processing
Child terms with annotated genes: endonucleolytic cleavage to generate mature 3'-end of SSU-rRNA from (SSU-rRNA, 5.8S rRNA, LSU-rRNA) (2); exonucleolytic trimming to generate mature 3'-end of 5.8S rRNA from tricistronic rRNA transcript (SSU-rRNA, 5.8S rRNA, LSU-rRNA) (9)
